# 225 min post first-cleavage Ce

Organism: Caenorhabditis elegans
Source: WormBase development annotations

The time period encompassing the 225th minute post first cleavage at 20 Centigrade with respect to Sulston's lineage tree.

Genes expressed at this stage: WBPaper00040986 (110):
- dpy-31 (Zinc metalloproteinase dpy-31)
- eor-1 (C2H2-type domain-containing protein;Zinc finger protein)
- lin-1 (ETS domain-containing protein)
- T22C8.3 (C2H2-type domain-containing protein)
- pgp-2 (ABC-type xenobiotic transporter)
- fkh-4 (Forkhead box protein fkh-4)
- ges-1 (Gut esterase 1)
- rad-54.L2 (Helicase ARIP4;Helicase ATP-binding domain-containing protein)
- hlh-26 (Helix-loop-helix protein 26)
- pros-1 (Homeobox protein prospero homolog 1)
- tbx-11 (Putative T-box protein 11)
- moe-3 (CCCH-type zinc finger protein moe-3)
- cep-1 (Transcription factor cep-1)
- ceh-43 (Homeobox domain-containing protein;Homeobox protein ceh-43)
- tlp-1 (Zinc finger protein tlp-1)
- lgmn-1 (legumain)
- elt-1 (GATA-type domain-containing protein;Transcription factor elt-1)
- lsy-27 (Zinc finger protein lsy-27)
- lin-13 (Zinc finger protein lin-13)
- rbm-26 (C3H1-type domain-containing protein;RRM domain-containing protein)
- tbx-35 (T-box transcription factor tbx-35)
- nhr-49 (NR LBD domain-containing protein;Nuclear hormone receptor family member nhr-49)
- nhr-69 (Nuclear hormone receptor family member nhr-69)
- his-72 (Histone H3.3 type 2)
- nhr-171 (Nuclear receptor domain-containing protein)
- nhr-68 (NR LBD domain-containing protein;Nuclear hormone receptor family member nhr-68)
- pha-4 (Defective pharyngeal development protein 4)
- ceh-16 (Homeobox protein engrailed-like ceh-16)
- elt-6 (Transcription factor elt-6)
- cdc-5L (Cell division cycle 5-like protein)
- ceh-41 (Homeobox domain-containing protein)
- hmg-1.2 (High mobility group protein 1.2)
- dpl-1 (Transcription factor dpl-1)
- ceh-27 (Homeobox domain-containing protein)
- hnd-1 (Hand transcription factor 1)
- tbx-38 (T-box protein 38)
- nhr-2 (Nuclear hormone receptor family member nhr-2)
- mep-1 (MOG interacting and ectopic P-granules protein 1)
- zip-8 (bZIP transcription factor 8)
- cwn-1 (Protein Wnt-1)
- attf-4 (AT hook-containing protein attf-4)
- nhr-67 (Nuclear hormone receptor family member nhr-67)
- pal-1 (Homeobox protein pal-1)
- lin-32 (Protein lin-32)
- isw-1 (Chromatin-remodeling complex ATPase chain isw-1)
- nhr-79 (Nuclear hormone receptor family member nhr-79;Nuclear receptor domain-containing protein)
- lin-26 (Transcription factor lin-26)
- pes-1 (Forkhead box protein pes-1)
- hlh-3 (Helix-loop-helix protein 3)
- eef-1A.1 (Elongation factor 1-alpha)
- mir-61 (ncRNA)
- ceh-21 (Homeobox protein ceh-21)
- ceh-6 (Homeobox protein ceh-6)
- tbx-37 (T-box protein 37)
- egl-5 (Homeobox protein egl-5)
- tbx-9 (T-box transcription factor tbx-9)
- attf-2 (AT hook Transcription Factor family)
- cnd-1 (Neurogenic differentiation factor 1)
- mab-5 (Homeobox protein mab-5)
- unc-130 (Forkhead box protein unc-130)
- ref-2 (Zinc finger transcription factor ref-2)
- elt-2 (Transcription factor elt-2)
- tps-2 (Alpha,alpha-trehalose-phosphate synthase;Trehalose-6-phosphate phosphatase C-terminal domain-containing protein)
- myrf-2 (Myelin regulatory factor homolog 2, N-terminal)
- pgp-3 (Multidrug resistance protein pgp-3)
- sma-9 (Transcription factor sma-9)
- vab-7 (Homeobox protein vab-7)
- F16B12.6 (DUF7747 domain-containing protein)
- nob-1 (Homeobox protein nob-1)
- nhr-23 (Nuclear hormone receptor family member nhr-23)
- mnm-2 (Zinc finger protein mnm-2)
- mml-1 (BHLH domain-containing protein;Protein WBSCR14 homolog)
- ref-1 (Regulator of fusion ref-1)
- ttx-3 (LIM/homeobox protein ttx-3)
- egl-27 (Egg-laying defective protein 27;GATA-type domain-containing protein)
- ceh-32 (Homeobox protein ceh-32)
- zip-9 (BZIP domain-containing protein)
- nhr-25 (Nuclear hormone receptor family member nhr-25)
- alr-1 (Homeobox ARX homolog alr-1)
- C25D7.10 (TPT domain-containing protein)
- dmd-4 (Doublesex- and mab-3-related transcription factor dmd-4)
- sdz-38 (C2H2-type domain-containing protein)
- B0310.2 (C2H2-type domain-containing protein;Putative zinc finger protein B0310.2)
- hlh-1 (Myoblast determination protein 1 homolog)
- sup-37 (C2H2-type domain-containing protein)
- pbrm-1 (Bromo domain-containing protein;HMG box domain-containing protein)
- nfyb-1 (Nuclear transcription factor Y subunit nfyb-1)
- dsl-1 (Delta-like protein dsl-1)
- lin-39 (Homeobox protein lin-39)
- irx-1 (Putative iroquois-class homeodomain protein irx-1)
- glp-1 (glp-1/Notch intracellular domain)
- lin-11 (Protein lin-11)
- C50F7.5 (Basic proline-rich protein)
- lir-2 (C2H2-type domain-containing protein)
- nhr-57 (Nuclear hormone receptor family member nhr-57)
- R144.3 (C2H2-type domain-containing protein)
- tbx-8 (T-box transcription factor tbx-8)
- F21D5.9 (C2H2-type domain-containing protein)
- madf-10 (MADF domain-containing protein)
- sdz-28 (BTB domain-containing protein)
- dhhc-10 (Palmitoyltransferase)
- saeg-2 (Suppressor of activated egl-4 protein 2)
- mir-57 (ncRNA)
- pax-3 (Paired box protein 3 homolog)
- ceh-36 (Homeobox protein ceh-36)
- mel-28 (Protein mel-28)
- gadr-1 (pseudo)
- hlh-16 (BHLH domain-containing protein)
- die-1 (C2H2-type domain-containing protein)
- swsn-7 (ARID domain-containing protein;SWI/SNF chromatin remodeling complex subunit swsn-7)

Identifier: WBls:0000336
Parent terms: is a occurrent; is a C. elegans life stage occurring during gastrulation; part of gastrulating embryo Ce
